diacylglycerol cholinephosphotransferase activity
Xenopus laevis, Gene Ontology annotations

Catalysis of the reaction: CDP-choline + 1,2-diacylglycerol = CMP + a phosphatidylcholine.

Identifier: GO:0004142
Parent terms: is a CDP-alcohol phosphatidyltransferase activity
Aspect: molecular function
Evidence codes: IEA electronic annotation

Genes annotated directly (3):
- chpt1.S (choline phosphotransferase 1 S homeolog): enables, IEA
- chpt1.L (choline phosphotransferase 1 L homeolog): enables, IEA
- cept1.S (choline/ethanolamine phosphotransferase 1 S homeolog): enables, IEA
